Organism: Homo sapiens
Source: KEA3, The Kinase Library library
Content: substrates predicted from peptide-array kinase motifs

Predicted substrates (923):
AATF, ABCB1, ABL1, ABL2, ABR, ACAP1, ACIN1, ACO1, ADD1, ADD2, ADD3, ADRA1A, ADRA1D, ADRA2A, ADRB1, ADRB2, AEBP2, AFF4, AGAP3, AHR, AKAP12, AKAP5, AKAP6, AKAP7, AKAP9,
AKTIP, ALYREF, AMPH, ANK3, ANKRD33B, APC, APIP, APTX, AQP9, ARFGEF2, ARHGAP10, ARHGAP11A, ARHGAP15, ARHGAP19, ARHGAP21, ARHGAP22, ARHGAP35, ARHGAP39, ARHGAP9, ARHGEF11, ARHGEF12, ARHGEF16, ARHGEF18, ARHGEF26, ARHGEF5,
ARVCF, ATF1, ATF7IP, ATOSB, ATP10B, ATP8B1, ATRX, ATXN2, ATXN7, ATXN7L3, AURKB, BAD, BAG6, BARD1, BAZ1A, BCCIP, BCL11B, BCL7C, BCORL1, BCR, BICD1, BIRC6, BLNK, BLTP2, BLVRA,
BMI1, BMP2K, BNC1, BNIP3, BOD1L1, BORCS6, BRD1, BRD2, BSN, BTK, C2CD2, C2CD2L, CABLES2, CACNA1B, CACNG2, CAMSAP1, CAMSAP2, CAMSAP3, CARMIL1, CASKIN2, CASP3, CASP6, CASR, CBARP, CBX3,
CBX4, CCDC120, CCDC86, CCDC88B, CCT6A, CD74, CDC20, CDC25A, CDC25B, CDC27, CDC42BPA, CDCA2, CDCA8, CDK12, CDK13, CDK17, CDK9, CDR2L, CENPA, CENPC, CENPK, CEP128, CEP131, CEP170B, CEP41,
CEP68, CFTR, CHAMP1, CHCHD3, CHD1, CHEK2, CHERP, CHKB, CHMP4C, CHN2, CHRM1, CKAP2, CLCN1, CLCN2, CLCN3, CLINT1, CLK3, CLK4, CLOCK, CNP, COBLL1, COIL, COL17A1, COMMD3-BMI1, COPS7A,
CPSF7, CRACR2B, CREB1, CRYBG1, CRYBG3, CSDE1, CT83, CTDSPL2, CTNND2, CUL4A, CWF19L2, CYS1, CYTH1, CYTH2, DAB2, DAPK3, DAXX, DCLRE1C, DDA1, DDX1, DDX20, DDX24, DDX3X, DDX5, DDX56,
DEF6, DENND1C, DENND3, DEPDC5, DERL1, DES, DGAT1, DGKD, DGKZ, DIAPH1, DIAPH2, DKC1, DLC1, DLG5, DLGAP4, DMAP1, DMXL1, DNAJB9, DNAJC14, DNAJC21, DNTTIP2, DOCK1, DOCK6, DOCK8, DONSON,
DOT1L, DR1, DRD2, DROSHA, DSN1, DSP, DTL, DUOX1, DUSP11, DVL3, DYNC1LI2, E2F1, EAPP, EDNRA, EEF2K, EFCAB14, EFS, EIF2S2, EIF4B, EIF4H, ELFN1, EMC4, EML3, ENDOG, EP300,
EPB41L2, EPB41L4B, EPS8, EPS8L1, EPS8L2, ERBB2, ERBIN, ESF1, ESR1, ESR2, ETHE1, EZH1, F11R, FAM111A, FAM120C, FAM219A, FARP2, FASN, FBXW7, FCHSD2, FEN1, FGF1, FGG, FHDC1, FHOD1,
FMNL2, FMNL3, FN1, FOXG1, FOXJ2, FOXK1, FOXK2, FOXO1, FOXO3, FOXP3, FRMD4B, FRYL, FSCN1, FTSJ3, FXYD1, GABRB3, GANAB, GAS2L1, GAS7, GATA1, GATA2, GATA3, GATA6, GCN1, GEM,
GHRL, GIT2, GJA1, GJB1, GLUL, GMDS, GMIP, GMNN, GNA15, GNAI1, GNAI2, GNAI3, GNAT1, GNAT2, GNAT3, GNAZ, GNS, GPATCH11, GPATCH2, GPATCH8, GPKOW, GPR15, GPRIN1, GRAMD1A, GRIA1,
GRIK1, GRIN1, GRIN2B, GRK2, GRK4, GRK7, GRM7, GRN, GSDMD, GSK3A, GSK3B, GTSE1, H1-10, H1-4, H2AC18, H2AC19, H2AC20, H2AC21, H2AC6, H2AX, H2BC3, HAUS8, HBP1, HDAC6, HDGF,
HECTD1, HECW1, HEXIM1, HLA-A, HLCS, HMGB1, HMGN1, HMGN5, HNRNPA3, HNRNPK, HNRNPL, HNRNPR, HOOK1, HOXA9, HPS3, HPSE, HRC, HRH1, HSD17B11, ICAM3, IFI16, IGF2BP3, IGFBP1, IGFBP3, IGHMBP2,
IL2RA, ILDR1, ILF3, ILK, INCENP, INO80C, INTS3, INTS9, IQSEC1, IRAG1, IRAG2, IRF2BP1, IRF2BP2, IRS1, IRS2, JPH1, JPT1, JPT2, JSRP1, JUND, JUP, KANK1, KAT5, KATNIP, KCNAB2,
KCNH2, KCNJ12, KCNJ16, KCNJ8, KCNK12, KCNK3, KCNK9, KCNN2, KCNQ2, KCNQ5, KCTD10, KCTD15, KDM1A, KDR, KIAA0930, KIAA1143, KIF11, KIF14, KIF1C, KIF23, KIF24, KIF2A, KIF2C, KIF3A, KIN,
KIR3DL1, KIT, KLF10, KMT2A, KMT2D, KNOP1, KPNA3, KPNA6, KRAS, KRT18, KTN1, L1CAM, LAD1, LARP1, LARP4B, LBR, LDB1, LEMD2, LHX3, LIMA1, LIMCH1, LIMK2, LIN28B, LMF2, LMNA,
LMNB1, LMO7, LRFN4, LRP2, LTF, LUC7L2, LYST, MACF1, MAGI3, MAP3K11, MAP7, MAPKAP1, MAPRE2, MARCKS, MARCKSL1, MARK2, MBP, MCF2L, MCM2, MCM4, MCRIP1, MDC1, MDFI, MECP2, MEPCE,
MET, MEX3D, MICALL1, MIDEAS, MIS18BP1, MITF, MKI67, MKNK2, MLF2, MLLT3, MMP14, MORC2, MORC3, MORF4L2, MPRIP, MRE11, MSH6, MSN, MSX2, MTCL1, MTCL2, MTF2, MTUS1, MYBPC3, MYCT1,
MYG1, MYL9, MYO18A, MYO1E, MYO1F, MYOD1, NAB2, NADK, NAV1, NCAPD2, NCAPD3, NCF1, NCF4, NCK1, NCK2, NCOR2, NDRG2, NECTIN4, NEDD4, NEO1, NEU3, NEXN, NF1, NF2, NFATC1,
NFATC2, NFATC4, NFIC, NFKB2, NGFR, NHERF1, NHSL1, NHSL3, NIFK, NKAP, NKTR, NKX3-1, NLGN4X, NLRP3, NOC2L, NOLC1, NOP2, NOP56, NOP58, NOPCHAP1, NOTCH4, NPM1, NR2F6, NRF1, NSD1,
NSD2, NSD3, NSMCE4A, NUCKS1, NUFIP2, NUMA1, NUMB, NUMBL, NUP133, NUP153, NUP98, OBI1, OGFR, ORAI1, ORC2, OSBPL10, OSBPL11, OSBPL1A, OSBPL3, OSBPL9, OTUD4, OXR1, P2RY2, PA2G4, PABPC1,
PABPC1L2A, PABPC1L2B, PABPC3, PABPC4, PACS2, PACSIN2, PAF1, PAK2, PAK3, PAK4, PALLD, PALS2, PARP4, PCDH1, PCF11, PCM1, PDCD11, PDCD4, PDE11A, PDE3A, PDE3B, PDGFRA, PDLIM2, PDLIM3, PDXDC1,
PEBP1, PELI1, PER1, PFKP, PGAM1, PGAM2, PGBD3, PHACTR4, PHC2, PHF2, PHF3, PHF6, PHLDB1, PHOX2A, PIANP, PIK3AP1, PIKFYVE, PIM1, PIMREG, PIN1, PINK1, PIP4K2A, PITPNA, PITPNB, PITPNM1,
PKD1, PKD2, PKP1, PKP3, PLCH1, PLD1, PLEC, PLEK, PLEKHA3, PLEKHA5, PLEKHA6, PLEKHG3, PLEKHM2, PLEKHO1, PLIN5, PLK1, PLXNB1, PML, PNPO, POLR1G, POLR3D, POM121C, PPARGC1A, PPHLN1, PPIL4,
PPIP5K2, PPM1H, PPP1CA, PPP1R10, PPP1R12C, PPP1R13L, PPP1R8, PPP2R5A, PPP2R5D, PREX1, PRICKLE3, PRM2, PRP4K, PRPF38B, PRPF40A, PRRC2A, PRRC2C, PRRT3, PSEN1, PTDSS1, PTGDR2, PTK2, PTPN11, PTPN12, PTPN14,
PTPN22, PTPN6, PTPRA, PUM1, PYGO2, RAB25, RAB40C, RACGAP1, RAD54B, RALA, RALB, RALBP1, RALGAPB, RANBP2, RANGAP1, RAP1B, RAP1GAP, RAP1GAP2, RAPH1, RARA, RASAL2, RASAL3, RASGRP1, RASGRP2, RASGRP3,
RASSF1, RASSF8, RBL2, RBM12, RBM17, RBM25, RBM26, RBM34, RBM8A, RECQL5, REEP3, REM2, REV3L, REXO1, REXO2, REXO4, RGPD1, RGPD2, RGPD3, RGPD4, RGPD5, RGPD6, RGPD8, RGS18, RGS2,
RGS3, RICTOR, RIF1, RIPOR3, RND3, RNF111, RNF213, RNF217, RNF40, RNMT, RNPC3, RNPS1, ROCK2, RPL14, RPL28, RPL4, RPP38, RPS6, RPS6KB2, RPS7, RRAD, RRP15, RRP1B, RSBN1, RSL1D1,
RSRC1, S1PR1, SAMSN1, SASH3, SCAF1, SCAF11, SCN5A, SCN7A, SELL, SENP1, SEPTIN2, SEPTIN9, SERF2, SETD2, SF1, SF3B1, SF3B2, SGCB, SH3RF2, SHB, SHC1, SHISA2, SHROOM3, SLA, SLC12A5,
SLC18A2, SLC18B1, SLC20A1, SLC39A7, SLC45A4, SLC66A2, SLC8B1, SLC9A1, SLC9A5, SMARCC1, SMCHD1, SMN1, SMN2, SNIP1, SORBS1, SORBS3, SOX9, SPAG5, SPATS2L, SPECC1, SPECC1L, SPEN, SPN, SPNS1, SPRY2,
SRC, SRGAP2, SRP19, SRRM1, SRRM2, SRRM3, SRSF1, SRSF10, SRSF2, SRSF4, SRSF6, SRSF7, SRSF8, SSB, SSRP1, SSTR5, STK38, STK38L, STK39, STX12, STX5, STYX, SUFU, SUN1, SUPT16H,
SVIL, SYNE4, SYNPO2, SYT6, SYTL1, SYTL2, TACC1, TACC2, TACSTD2, TAF15, TAF2, TAOK1, TAOK2, TAPT1, TASOR, TBC1D10B, TBC1D4, TBKBP1, TBL1XR1, TBXA2R, TCEAL1, TCF3, TCOF1, TDP1, TERT,
TFAP2A, TFEB, TFPT, TGM1, TGM2, THOC5, THSD1, TICRR, TJP1, TJP3, TKFC, TMEM131, TMEM169, TMEM238, TMEM38A, TMEM51, TNFRSF1A, TNFRSF4, TNNI3, TNNT2, TNRC6B, TNRC6C, TOPBP1, TOR4A, TP53,
TP53RK, TPPP, TPX2, TRA2A, TRA2B, TRAPPC14, TRIM17, TRIP12, TRIP6, TRMO, TROAP, TRPC1, TRPC5, TRPC6, TRPM8, TRPV1, TRPV6, TSC22D4, TSN, TTF1, TTN, TWIST1, U2SURP, UBASH3B, UBE2O,
UBR5, UCKL1, UFD1, UHRF1, UNC13D, UNK, USP1, USP24, USP32, USP35, USP43, UTP20, VDR, VHL, VIRMA, VPS13D, VRK1, VRK2, VTN, WDR11, WDR13, WDR20, WIPF1, WIPF2, WNK1,
WNK4, YBX3, YIF1A, YLPM1, YWHAB, YWHAG, YWHAZ, YY1, ZC3H11A, ZC3H11B, ZC3H13, ZC3HAV1, ZCCHC17, ZDHHC5, ZFP91, ZFYVE26, ZNF24, ZNF592, ZNF609, ZNF638, ZNF687, ZNF830, ZZZ3

Kinase: PKCB (protein kinase C beta)
